Organism: Drosophila melanogaster
Source: Gene Ontology annotations
Aspect: molecular function
Evidence codes: IBA biological aspect of ancestor; IDA direct assay; IEA electronic annotation; IMP mutant phenotype; ISS sequence or structural similarity; TAS traceable author statement

Genes annotated directly (3):
- Calx (Na/Ca-exchange protein): enables, TAS PMID:12502573; IMP PMID:15694324; IDA PMID:9294196; IEA; 1 more
- CG14744 (uncharacterized protein): enables, ISS; IBA
- Letm1 (Leucine zipper and EF-hand containing transmembrane protein 1): enables, IDA PMID:19797662

Genes annotated directly: enables, IBA (4):
- CG12376 (uncharacterized protein)
- CG13223 (uncharacterized protein)
- CG14743 (uncharacterized protein)
- CG5348 (uncharacterized protein)

Further genes annotated to more specific terms (5):
- CG1090 (uncharacterized protein)
- CG12061 (uncharacterized protein)
- CG17167 (uncharacterized protein)
- Nckx30C (Nckx30C)
- zyd (zydeco)

GO term: calcium:sodium antiporter activity
Enables the transfer of a solute or solutes from one side of a membrane to the other according to the reaction: Ca2+(in) + Na+(out) = Ca2+(out) + Na+(in).
Identifier: GO:0005432
Synonyms: sodium/calcium exchanger
Parent terms: is a sodium ion transmembrane transporter activity; is a calcium:monoatomic cation antiporter activity
Child terms with annotated genes: calcium, potassium:sodium antiporter activity (5)
